Organism: Homo sapiens
Source: Rat Genome Database disease ontology annotations
Evidence codes: ISO sequence orthology

Genes annotated directly (1):
- FAS (Fas cell surface death receptor): ISO PMID:21330946

Disease: Chest Trauma
An injury of the chest due to physical damage caused by an extrinsic agent.
Identifier: DOID:9000996
Synonyms: Traumatic injury to chest
Parent terms: is a Thoracic Injuries
